silibinin BOSS
Homo sapiens, Enrichr library DSigDB

Set type: genes related to a drug: targets, kinase assay hits, perturbation signatures and literature links
Resource: http://tanlab.ucdenver.edu/DSigDB/DSigDBv1.0/

Genes (83):
- LNPEP (leucyl and cystinyl aminopeptidase)
- IL2 (interleukin 2)
- CYP3A4 (cytochrome P450 family 3 subfamily A member 4)
- SART3 (spliceosome associated factor 3, U4/U6 recycling protein)
- TCOF1 (treacle ribosome biogenesis factor 1)
- MMP2 (matrix metallopeptidase 2)
- CBX8 (chromobox 8)
- VEGFA (vascular endothelial growth factor A)
- GYPE (glycophorin E (MNS blood group))
- ISYNA1 (inositol-3-phosphate synthase 1)
- TNF (tumor necrosis factor)
- ALB (albumin)
- RNASEH2A (ribonuclease H2 subunit A)
- PCNA (proliferating cell nuclear antigen)
- ALDH1A1 (aldehyde dehydrogenase 1 family member A1)
- GPX1 (glutathione peroxidase 1)
- IFNG (interferon gamma)
- EHMT2 (euchromatic histone lysine methyltransferase 2)
- CYCS (cytochrome c, somatic)
- CDH2 (cadherin 2)
- GSTK1 (glutathione S-transferase kappa 1)
- F2 (coagulation factor II, thrombin)
- DECR1 (2,4-dienoyl-CoA reductase 1)
- EPHB2 (EPH receptor B2)
- HSPB1 (heat shock protein family B (small) member 1)
- NFKB1 (nuclear factor kappa B subunit 1)
- MPO (myeloperoxidase)
- IL10 (interleukin 10)
- NSG1 (neuronal vesicle trafficking associated 1)
- ICAM1 (intercellular adhesion molecule 1)
- LYPLA1 (lysophospholipase 1)
- NFKB2 (nuclear factor kappa B subunit 2)
- SETD2 (SET domain containing 2, histone lysine methyltransferase)
- RUNX2 (RUNX family transcription factor 2)
- LYPLA2 (lysophospholipase 2)
- ROS1 (ROS proto-oncogene 1, receptor tyrosine kinase)
- IL1B (interleukin 1 beta)
- LDHA (lactate dehydrogenase A)
- CYP2C8 (cytochrome P450 family 2 subfamily C member 8)
- MMP9 (matrix metallopeptidase 9)
- CYLD (CYLD lysine 63 deubiquitinase)
- CEACAM1 (CEA cell adhesion molecule 1)
- HBB (hemoglobin subunit beta)
- CYGB (cytoglobin)
- EGFR (epidermal growth factor receptor)
- BCL2 (BCL2 apoptosis regulator)
- TAOK1 (TAO kinase 1)
- CASP9 (caspase 9)
- IL6 (interleukin 6)
- DNER (delta/notch like EGF repeat containing)
- AHR (aryl hydrocarbon receptor)
- ATP1B1 (ATPase Na+/K+ transporting subunit beta 1)
- GGT2P (gamma-glutamyltransferase 2, pseudogene)
- PPARG (peroxisome proliferator activated receptor gamma)
- PRDX2 (peroxiredoxin 2)
- INS (insulin)
- ELF3 (E74 like ETS transcription factor 3)
- TP53 (tumor protein p53)
- ACKR5 (atypical chemokine receptor 5)
- HSD17B10 (hydroxysteroid 17-beta dehydrogenase 10)
- ABCC2 (ATP binding cassette subfamily C member 2)
- DIANPH
- DSC2 (desmocollin 2)
- CASP8 (caspase 8)
- HLP (hyperkeratosis lenticularis perstans)
- CASP3 (caspase 3)
- OPTN (optineurin)
- ASRGL1 (asparaginase and isoaspartyl peptidase 1)
- TRAPPC9 (trafficking protein particle complex subunit 9)
- CDT1 (chromatin licensing and DNA replication factor 1)
- TDP1 (tyrosyl-DNA phosphodiesterase 1)
- HEBP1 (heme binding protein 1)
- HMOX1 (heme oxygenase 1)
- GFER (growth factor, augmenter of liver regeneration)
- SOD1 (superoxide dismutase 1)
- ATP8A2 (ATPase phospholipid transporting 8A2)
- REXO1L1P (REXO1 like 1, pseudogene)
- MAPK3 (mitogen-activated protein kinase 3)
- SLC7A1 (solute carrier family 7 member 1)
- ABCA1 (ATP binding cassette subfamily A member 1)
- POLD3 (DNA polymerase delta 3, accessory subunit)
- SLC17A5 (solute carrier family 17 member 5)
- SLC26A1 (solute carrier family 26 member 1)
